Gene set: pdgf
Species: Homo sapiens
Database: Harmonizome dataset Phosphosite Textmining Biological Term Annotations
Set type: biological term
Association: protein-biological term associations by occurrence of biological term in abstracts of publications describing phosphosite on protein
Measurement: association by text-mining

Genes (79):
- ABL1 (ABL proto-oncogene 1, non-receptor tyrosine kinase)
- ABL2 (ABL proto-oncogene 2, non-receptor tyrosine kinase)
- ACP1 (acid phosphatase 1)
- AKT1 (AKT serine/threonine kinase 1)
- ARHGAP35 (Rho GTPase activating protein 35)
- ARHGDIA (Rho GDP dissociation inhibitor alpha)
- ATF1 (activating transcription factor 1)
- BAD (BCL2 associated agonist of cell death)
- CDK5 (cyclin dependent kinase 5)
- CELF2 (CUGBP Elav-like family member 2)
- CORO1B (coronin 1B)
- CREB1 (cAMP responsive element binding protein 1)
- CRYAB (crystallin alpha B)
- CSF1R (colony stimulating factor 1 receptor)
- CTNNB1 (catenin beta 1)
- CTNND1 (catenin delta 1)
- DAPP1 (dual adaptor of phosphotyrosine and 3-phosphoinositides 1)
- DDX5 (DEAD-box helicase 5)
- DUSP6 (dual specificity phosphatase 6)
- EGFR (epidermal growth factor receptor)
- ERBB2 (erb-b2 receptor tyrosine kinase 2)
- ETV6 (ETS variant transcription factor 6)
- EZR (ezrin)
- F3 (coagulation factor III, tissue factor)
- FGFR1 (fibroblast growth factor receptor 1)
- FOXO1 (forkhead box O1)
- FYN (FYN proto-oncogene, Src family tyrosine kinase)
- GIT1 (GIT ArfGAP 1)
- GOLGA3 (golgin A3)
- GRB2 (growth factor receptor bound protein 2)
- GRK2 (G protein-coupled receptor kinase 2)
- GSK3A (glycogen synthase kinase 3 alpha)
- GSK3B (glycogen synthase kinase 3 beta)
- HSPB1 (heat shock protein family B (small) member 1)
- INPPL1 (inositol polyphosphate phosphatase like 1)
- IRS1 (insulin receptor substrate 1)
- LIMA1 (LIM domain and actin binding 1)
- LRP1 (LDL receptor related protein 1)
- MAP2K1 (mitogen-activated protein kinase kinase 1)
- MAP2K2 (mitogen-activated protein kinase kinase 2)
- MAPK1 (mitogen-activated protein kinase 1)
- MAPK14 (mitogen-activated protein kinase 14)
- MAPK3 (mitogen-activated protein kinase 3)
- MAPK7 (mitogen-activated protein kinase 7)
- MSN (moesin)
- MTSS1 (MTSS I-BAR domain containing 1)
- MYL12B (myosin light chain 12B)
- NOS3 (nitric oxide synthase 3)
- PDGFRA (platelet derived growth factor receptor alpha)
- PDGFRB (platelet derived growth factor receptor beta)
- PEA15 (proliferation and apoptosis adaptor protein 15)
- PIK3R1 (phosphoinositide-3-kinase regulatory subunit 1)
- PLCB3 (phospholipase C beta 3)
- PLCG1 (phospholipase C gamma 1)
- PPARG (peroxisome proliferator activated receptor gamma)
- PREX1 (phosphatidylinositol-3,4,5-trisphosphate dependent Rac exchange factor 1)
- PRKACA (protein kinase cAMP-activated catalytic subunit alpha)
- PRKCD (protein kinase C delta)
- PRKCZ (protein kinase C zeta)
- PTK2 (protein tyrosine kinase 2)
- PTPN11 (protein tyrosine phosphatase non-receptor type 11)
- PXN (paxillin)
- RAF1 (Raf-1 proto-oncogene, serine/threonine kinase)
- RAPH1 (Ras association (RalGDS/AF-6) and pleckstrin homology domains 1)
- RB1 (RB transcriptional corepressor 1)
- ROCK2 (Rho associated coiled-coil containing protein kinase 2)
- RPS6KB1 (ribosomal protein S6 kinase B1)
- RPS6KB2 (ribosomal protein S6 kinase B2)
- SH2B1 (SH2B adaptor protein 1)
- SHC1 (SHC adaptor protein 1)
- SMAD1 (SMAD family member 1)
- SP1 (Sp1 transcription factor)
- SRC (SRC proto-oncogene, non-receptor tyrosine kinase)
- SSH1 (slingshot protein phosphatase 1)
- STAT3 (signal transducer and activator of transcription 3)
- STXBP3 (syntaxin binding protein 3)
- TOPBP1 (DNA topoisomerase II binding protein 1)
- TP53 (tumor protein p53)
- WASF2 (WASP family member 2)
